# insertion iModulon

Organism: Escherichia coli K-12 MG1655
Source: iModulonDB, dataset precise278
Method: independent component analysis of an RNA expression compendium
Expression variance explained: 0.05%

Member genes:
- insD-2 (b1402): IS2 insertion element protein InsB [Replication, recombination and repair]
- insC-2 (b1403): IS2 insertion element repressor InsA [Replication, recombination and repair]
- insD-3 (b1996): CP4-44 prophage; IS2 insertion element protein InsB [Replication, recombination and repair]
- insC-3 (b1997): CP4-44 prophage; IS2 insertion element repressor InsA [Replication, recombination and repair]
- yfhL (b2562): putative 4Fe-4S cluster-containing protein YfhL [Energy production and conversion]
- yqaE (b2666): Pmp3 family protein [Function unknown]
- insD-4 (b2860): IS2 insertion element protein InsB [Replication, recombination and repair]
- insC-4 (b2861): IS2 insertion element repressor InsA [Replication, recombination and repair]
- aaaD (b4634): DLP12 prophage; protein AaaD [Function unknown]

Function: IS2 insertion element after laboratory evolution
Category: Genomic Alterations
